Organism: Mus musculus
Source: miEAA, NPInter mature

microRNAs (8):
- mmu-miR-193a-3p
- mmu-miR-499-5p
- mmu-miR-542-3p
- mmu-miR-6370
- mmu-miR-6901-5p
- mmu-miR-7220-3p
- mmu-miR-7a-5p
- mmu-miR-7b-5p

microRNA set: NONMMUG007689
